Organism: Homo sapiens
Source: miEAA, NPInter mature

microRNAs (1):
- hsa-miR-379-5p

microRNA set: CircHIPK3
